GO term: regulation of heart morphogenesis
Species: Sus scrofa
Database: Gene Ontology annotations
Description: Any process that modulates the frequency, rate or extent of heart morphogenesis.
Identifier: GO:2000826
Parent terms: is a regulation of animal organ morphogenesis
Regulates: regulates heart morphogenesis
Child terms with annotated genes: heart induction (4)
Aspect: biological process
Evidence codes: IEA electronic annotation

Genes annotated directly (1):
- SMO (smoothened, frizzled class receptor): involved in, IEA

Further genes annotated to more specific terms (4):
ROBO2 BMP2 MESP1 GATA5
